Cell type: Invariant natural killer T (iNKT)1 cell, Thymus
Species: Mus musculus
Database: CellMarker 2.0
Papers: Thymic iNKT single cell analyses unmask the common developmental program of mouse innate T cells. Nature communications 2020 (PMID 33288744)
Tissue: Thymus
Condition: normal

Marker genes (9):
- Zbtb16 (zinc finger and BTB domain containing 16): experiment (PMID 33288744)
- Xcl1 (chemokine (C motif) ligand 1): experiment (PMID 33288744)
- Cd4 (CD4 antigen): experiment (PMID 33288744)
- Gata3 (GATA binding protein 3): experiment (PMID 33288744)
- Ifng (interferon gamma): experiment (PMID 33288744)
- Tbx21 (T-box 21): experiment (PMID 33288744)
- Nkg7 (natural killer cell group 7 sequence): experiment (PMID 33288744)
- ll2rb: experiment (PMID 33288744)
- Il4 (interleukin 4): experiment (PMID 33288744)
